Disease: nuclear type mitochondrial complex I deficiency 28
Species: Rattus norvegicus
Database: Rat Genome Database disease ontology annotations
Description: A nuclear type mitochondrial complex I deficiency that has material basis in homozygous or compound heterozygous mutation in the NDUFA13 gene on chromosome 19p13.11.
Identifier: DOID:0112095
Synonyms: MC1DN28
Parent terms: is a autosomal recessive disease; is a nuclear type mitochondrial complex I deficiency
Evidence codes: ISO sequence orthology

Genes annotated directly (1):
- Ndufa13 (NADH:ubiquinone oxidoreductase subunit A13): ISO from OMIM; ISO from ClinVar PMID:25741868
